IL1R1 (Homo sapiens): relations recorded in curated interaction databases

IL1R1 interacts with ATP2A3 (IntAct/BioGRID) [PMID 28514442]; BMPR1A (IntAct/BioGRID) [PMID 28514442, 33961781]; CILK1 (IntAct/BioGRID) [PMID 28514442, 33961781]; CSF2RA (BioGRID) [PMID 7499252]; HERPUD1 (BioGRID) [PMID 20054003]; IL1A (HPRD) [PMID 2946959, 17507369]; IL1B (BIND/IntAct/DIP/BioGRID/HPRD) [PMID 2946959, 7878046, 9062193, 22426547]; IL1F10 (HPRD) [PMID 11278614]; IL1RAP (IntAct/DIP/BioGRID/HPRD) [PMID 7775431, 9371760, 20802483, 22426547, 24735611]; IL1RN (BIND/IntAct/BioGRID/HPRD) [PMID 7589429, 7867645, 9062194, 11641511, 33961781]; IRAK1 (DIP/BioGRID) [PMID 8599092, 12242293, 12609980, 16024789, 22904187, 24735611]; IRAK2 (BioGRID/HPRD) [PMID 9374458]; IRAK4 (BioGRID) [PMID 12609980]; LYN (BioGRID) [PMID 7499252]; MAP3K14 (IntAct) [PMID 16286467]; MARCHF8 (BioGRID) [PMID 22904187]; MATR3 (IntAct/BioGRID) [PMID 30021884]; MFAP3 (IntAct/BioGRID) [PMID 28514442, 33961781]; MYD88 (BioGRID/HPRD) [PMID 9374458, 9430229, 9575168, 10854325, 12609980, 12659850 and 3 more]; MYH10 (IntAct/BioGRID) [PMID 30021884]; PDGFRB (IntAct/DIP) [PMID 16477012]; PELI1 (BioGRID) [PMID 12496252]; PIK3R1 (BioGRID/HPRD) [PMID 7499252, 9360994, 9821957, 10373529]; SIGIRR (BioGRID/HPRD) [PMID 12925853]; SRC (BioGRID) [PMID 7499252].
IL1R1 interacts with TICAM2 (BIND/IntAct/BioGRID/HPRD) [PMID 12721283]; TNFRSF10B (IntAct/BioGRID) [PMID 28514442, 33961781]; TOLLIP (BioGRID/HPRD) [PMID 10854325, 17113392]; TOM1 (BioGRID) [PMID 17113392]; TRAF6 (IntAct/BioGRID) [PMID 12242293, 12496252, 12609980, 16286467, 20064081]; TUBB8 (IntAct/BioGRID) [PMID 28514442, 33961781]; VPS39 (BioGRID) [PMID 33961781]; YES1 (BioGRID) [PMID 7499252].